Organism: Drosophila melanogaster
Source: Alliance of Genome Resources curated wild-type expression

Genes expressed here (1):
- dimm (dimmed): (embryonic stage 17, in situ reporter) PMID:18365028; (embryonic stage 17, immunohistochemistry) PMID:18365028; 2 more

Further genes annotated to more specific terms (91):
mir-ban, Tk, ChAT, Men-b, ttk, vig, ETH, Nak, elav, lncRNA:CR46040, cpo, wde, Nap1, E2f1, CG30015, Ilp3, kn, Eh, NPF, EMC1, Tab2, RapGAP1, Phb2, CCAP, Actbeta,
ap, bero, AstA, CG7900, sprt, Map60, dac, sqz, Sxl, Pal2, amon, TrpA1, hid, ctrip, GATAe, pros, Gr58c, Lk6, path, Burs, lab, CG14253, Dh31, TkR86C, CCHa1,
INPP5E, EMC3, Mad, svp, hng3, CenB1A, bab1, bin3, Phb1, rdog, zfh1, unc-4, Ddc, Hmbs, Ubc6, Phm, Pdf, AstC-R2, spir, wg, Dh44-R2, lncRNA:CR43650, klu, Lkr, FMRFa,
SF2, slbo, Sirt1, msl-2, Meltrin, Orcokinin, Rho1, dind, Pal1, drm, CCHa2, CG4612, DnaJ-H, Eip75B, Bacc, ebd1

Structure: endocrine cell
Any cell (FBbt:00007002) that is capable of has target end location some hormone secretion (GO:0046879) that has target end location some circulatory system (FBbt:00005057).
Identifier: FBbt:00007294
Parent terms: is a cell; is a endocrine system component
Child terms with annotated genes: enteroendocrine cell (69); endocrine neuron (24); embryonic/larval peritracheal PM cell (1); endocrine cell of the ring gland (1)
